Organism: Homo sapiens
Source: Enrichr library DisGeNET
Set type: genes associated with a disease
Resource: https://www.disgenet.org

Genes (10):
- SDHC (succinate dehydrogenase complex subunit C)
- SLC5A7 (solute carrier family 5 member 7)
- SDHD (succinate dehydrogenase complex subunit D)
- SLC52A3 (solute carrier family 52 member 3)
- TRIM2 (tripartite motif containing 2)
- PMP22 (peripheral myelin protein 22)
- SDHAF2 (succinate dehydrogenase complex assembly factor 2)
- DCTN1 (dynactin subunit 1)
- MYCN (MYCN proto-oncogene, bHLH transcription factor)
- DKK1 (dickkopf Wnt signaling pathway inhibitor 1)

Set: Laryngeal Paralysis
